# C.I. BASIC BLUE 20

Organism: Homo sapiens
Source: DSigDB
Evidence: text mining of abstracts

Genes named with it (4):
- RHOD (ras homolog family member D): PMID 23776409, 24835457, 19933196, 21780504, 24086689, 24747803
- RHO (rhodopsin): PMID 22282813, 21978951, 23150362, 23376573, 23055493, 21820647
- ATP4A (ATPase H+/K+ transporting subunit alpha): PMID 20305030, 22815873, 22815873, 22329552, 21780504, 23044183
- MPO (myeloperoxidase): PMID 20655205, 24066578, 24362323, 23402438, 23256784
